phlebitis
Homo sapiens, Rat Genome Database disease ontology annotations

A vein disease that is characterized by inflammation of a vein.

Identifier: DOID:864
Synonyms: periphlebitides; periphlebitis; phlebitides
Parent terms: is a peripheral vascular disease; is a vasculitis; is a vein disease
Child terms with annotated genes: thrombophlebitis (3)
Evidence codes: EXP inferred from experiment

Genes annotated directly (1):
- ADM2 (adrenomedullin 2): EXP from CTD PMID:34434487

Further genes annotated to more specific terms (3):
MIR223, HLA-B, PROS1
